GO term: ribonuclease MRP activity
Species: Macaca mulatta
Database: Gene Ontology annotations
Description: Catalysis of the site-specific cleavage of RNA by a catalytic RNA-mediated mechanism; substrates include the A3 site in the ITS1 of pre-rRNA.
Identifier: GO:0000171
Synonyms: RNase MRP
Parent terms: is a RNA endonuclease activity; is a hydrolase activity, acting on ester bonds
Aspect: molecular function
Evidence codes: IBA biological aspect of ancestor

Genes annotated directly (1):
- RPP40 (ribonuclease P/MRP subunit p40): contributes to, IBA
